negative regulation of circadian rhythm
Rattus norvegicus, Gene Ontology annotations

Any process that stops, prevents, or reduces the frequency, rate or extent of a circadian rhythm behavior.

Identifier: GO:0042754
Synonyms: down regulation of circadian rhythm; down-regulation of circadian rhythm; downregulation of circadian rhythm
Parent terms: is a regulation of circadian rhythm; is a negative regulation of biological process
Regulates: negatively regulates circadian rhythm
Child terms with annotated genes: negative regulation of circadian sleep/wake cycle, sleep (7); negative regulation of locomotor rhythm (1); negative regulation of circadian sleep/wake cycle, wakefulness (2)
Aspect: biological process
Evidence codes: IBA biological aspect of ancestor; IEA electronic annotation; ISO sequence orthology; ISS sequence or structural similarity

Genes annotated directly (8):
- Cipc (CLOCK-interacting pacemaker): involved in, IEA; ISO
- Cry1 (cryptochrome circadian regulator 1): involved in, ISS; ISO
- Pasd1 (PAS domain containing repressor 1): involved in, IBA; ISO
- Sfpq (splicing factor proline and glutamine rich): involved in, ISO
- Sin3a (SIN3 transcription regulator family member A): involved in, IEA; ISO
- Per2 (period circadian regulator 2): involved in, ISS; ISO
- Cry2 (cryptochrome circadian regulator 2): involved in, ISS; ISO
- Piwil2 (piwi-like RNA-mediated gene silencing 2): involved in, IEA; ISO

Further genes annotated to more specific terms (9):
- Ada (adenosine deaminase)
- Adora1 (adenosine A1 receptor)
- Drd1 (dopamine receptor D1)
- Drd2 (dopamine receptor D2)
- Ghrl (ghrelin and obestatin prepropeptide)
- Lepr (leptin receptor)
- Ptger1 (prostaglandin E receptor 1)
- Ptger3 (prostaglandin E receptor 3)
- Ptger4 (prostaglandin E receptor 4)
